Organism: Danio rerio
Source: FishEnrichr library GO Biological Process GeneRIF Predicted zscore
Set type: genes predicted for the term from their co-expression with genes already linked to it

Genes (121):
- pip5k1aa (phosphatidylinositol-4-phosphate 5-kinase, type I, alpha, a)
- slc43a1a (solute carrier family 43 member 1a)
- sp5l (Sp5 transcription factor-like)
- rarab (retinoic acid receptor, alpha b)
- selenoh (selenoprotein H)
- apela (apelin receptor early endogenous ligand)
- rasl11b (RAS-like, family 11, member B)
- foxa3 (forkhead box A3)
- ftr82 (finTRIM family, member 82)
- akap12b (A-kinase anchoring protein 12b)
- sae1 (SUMO1 activating enzyme subunit 1)
- ism1 (isthmin 1)
- rac1a (Rac family small GTPase 1a)
- gsc (goosecoid)
- ezh2 (enhancer of zeste 2 polycomb repressive complex 2 subunit)
- cdk2 (cyclin dependent kinase 2)
- her1 (hairy-related 1)
- ddx39ab (DExD-box helicase 39Ab)
- actl6a (actin like 6A)
- dpy30 (dpy-30 histone methyltransferase complex regulatory subunit)
- sall4 (spalt-like transcription factor 4)
- hes6 (hes family bHLH transcription factor 6)
- utp25 (UTP25 small subunit processor component)
- efnb2b (ephrin B2b)
- wls (Wnt ligand secretion mediator)
- sec13 (SEC13 homolog, nuclear pore and COPII coat complex component)
- crabp2b (cellular retinoic acid binding protein 2, b)
- kri1 (KRI1 homolog)
- stm (starmaker)
- gata6 (GATA binding protein 6)
- sox32 (SRY-box transcription factor 32)
- vrtn (vertebrae development associated)
- ajuba (ajuba LIM protein)
- otx2a (orthodenticle homeobox 2a)
- bmp2b (bone morphogenetic protein 2b)
- fgf8a (fibroblast growth factor 8a)
- etv4 (ETS variant transcription factor 4)
- ncaph (non-SMC condensin I complex, subunit H)
- eif4ebp3l (eukaryotic translation initiation factor 4E binding protein 3, like)
- snw1 (SNW domain containing 1)
- ddx27 (DEAD-box helicase 27)
- plrg1 (pleiotropic regulator 1)
- irx7 (iroquois homeobox 7)
- smo (smoothened, frizzled class receptor)
- chrd (chordin)
- etv5b (ETS variant transcription factor 5b)
- slc16a1b (solute carrier family 16 member 1b)
- cyp26a1 (cytochrome P450 family 26 subfamily A member 1)
- smarca4a (SWI/SNF related BAF chromatin remodeling complex subunit ATPase 4a)
- foxd3 (forkhead box D3)
- aplnrb (apelin receptor b)
- rap1aa (RAP1A, member of RAS oncogene family a)
- gspt1l (G1 to S phase transition 1, like)
- tbx16 (T-box transcription factor 16)
- snai1a (snail family zinc finger 1a)
- esco2 (establishment of sister chromatid cohesion N-acetyltransferase 2)
- her7 (hairy and enhancer of split related-7)
- wnt5b (wingless-type MMTV integration site family, member 5b)
- rax (retina and anterior neural fold homeobox)
- pes1 (pescadillo ribosomal biogenesis factor 1)
- dld (deltaD)
- ewsr1a (EWS RNA binding protein 1a)
- gar1 (GAR1 ribonucleoprotein)
- lft1 (lefty1)
- dhfr (dihydrofolate reductase)
- cdx4 (caudal type homeobox 4)
- lft2 (lefty2)
- yap1 (Yes1 associated transcriptional regulator)
- gpc4 (glypican 4)
- metap2b (methionyl aminopeptidase 2b)
- snu13b (SNU13 homolog, small nuclear ribonucleoprotein b (U4/U6.U5))
- cenpw (centromere protein W)
- gbx1 (gastrulation brain homeobox 1)
- nog1 (noggin 1)
- arf5 (ADP-ribosylation factor 5)
- cdkn1ca (cyclin dependent kinase inhibitor 1Ca)
- carm1 (coactivator associated arginine methyltransferase 1)
- hspb1 (heat shock protein family B (small) member 1)
- ror2 (receptor tyrosine kinase-like orphan receptor 2)
- elavl1a (ELAV like RNA binding protein 1a)
- tdgf1 (teratocarcinoma-derived growth factor 1)
- wee1 (WEE1 G2 checkpoint kinase)
- ryk (receptor like tyrosine kinase)
- her8a (hairy-related 8a)
- alcamb (activated leukocyte cell adhesion molecule b)
- foxa2 (forkhead box A2)
- dhx16 (DEAH-box helicase 16)
- fzd7a (frizzled class receptor 7a)
- hes3 (hes family bHLH transcription factor 3)
- shhb (sonic hedgehog signaling molecule b)
- polr1d (RNA polymerase I and III subunit D)
- ssrp1a (structure specific recognition protein 1a)
- id1 (inhibitor of DNA binding 1, HLH protein)
- pou5f3 (POU domain, class 5, transcription factor 3)
- nucleolin (nucleolin multifunctional protein)
- ruvbl2 (RuvB-like AAA ATPase 2)
- rad21a (RAD21 cohesin complex component a)
- ccnd1 (cyclin D1)
- prim1 (DNA primase subunit 1)
- nolc1 (nucleolar and coiled-body phosphoprotein 1)
- pcdh18b (protocadherin 18b)
- pcna (proliferating cell nuclear antigen)
- fbl (fibrillarin rRNA 2'-O-methyltransferase)
- msgn1 (mesogenin 1)
- ybx1 (Y box binding protein 1)
- tbxta (T-box transcription factor Ta)
- nop10 (NOP10 ribonucleoprotein homolog (yeast))
- tp53 (tumor protein p53)
- vox (ventral homeobox)
- sfrp1a (secreted frizzled-related protein 1a)
- foxi1 (forkhead box i1)
- dkc1 (dyskerin pseudouridine synthase 1)
- nup62l (nucleoporin 62 like)
- arf1 (ARF GTPase 1)
- dvl2 (dishevelled segment polarity protein 2)
- fgf3 (fibroblast growth factor 3)
- wnt11 (wingless-type MMTV integration site family, member 11)
- hdac1 (histone deacetylase 1)
- sox19a (SRY-box transcription factor 19a)
- ctcf (CCCTC-binding factor (zinc finger protein))
- vangl2 (VANGL planar cell polarity protein 2)

Gene set: Spemann organizer formation (GO:0060061)
